# PD233508

Organism: Homo sapiens
Source: Probes & Drugs

Targets (16):
- ALDH1A1 (aldehyde dehydrogenase 1 family member A1): biochemical pActivity 5.05
- FFP: biochemical pActivity 4.15
- GLMU: biochemical pActivity 4.46
- HPGD (15-hydroxyprostaglandin dehydrogenase): biochemical pActivity 4.95
- KMT2A (lysine methyltransferase 2A): biochemical pActivity 4.5
- L3MBTL1 (L3MBTL histone methyl-lysine binding protein 1): biochemical pActivity 4.6
- MAPK1 (mitogen-activated protein kinase 1): biochemical pActivity 4.55
- MAPT (microtubule associated protein tau): biochemical pActivity 5.2
- MDM2 (MDM2 proto-oncogene): biochemical pActivity 7.16
- MEN1 (menin 1): biochemical pActivity 4.5
- PHKA2 (phosphorylase kinase regulatory subunit alpha 2): biochemical pActivity 4.55
- PKM (pyruvate kinase M1/2): biochemical pActivity 4.4
- POLB (DNA polymerase beta): biochemical pActivity 4.7
- RORC (RAR related orphan receptor C): biochemical pActivity 4.82
- SKN-1: biochemical pActivity 4.8
- THRB (thyroid hormone receptor beta): biochemical pActivity 4.35
